sphingolipid biosynthetic process
Schizosaccharomyces pombe, Gene Ontology annotations

The chemical reactions and pathways resulting in the formation of sphingolipids, any of a class of lipids containing the long-chain amine diol sphingosine or a closely related base (a sphingoid).

Identifier: GO:0030148
Synonyms: sphingolipid anabolism; sphingolipid biosynthesis; sphingolipid formation; sphingolipid synthesis
Parent terms: is a sphingolipid metabolic process; is a lipid biosynthetic process
Child terms with annotated genes: glycosphingolipid biosynthetic process (8); ceramide biosynthetic process (7); sphingoid biosynthetic process (7)
Aspect: biological process
Evidence codes: IBA biological aspect of ancestor; IEA electronic annotation; IGI genetic interaction; IMP mutant phenotype; ISM sequence model; ISO sequence orthology; ISS sequence or structural similarity

Genes annotated directly (5):
- dsd1 (dihydroceramide delta-4 desaturase): involved in, IMP PMID:12633877; IEA
- SPOM_SPAPB1A10.07C (sphingolipid biosynthesis protein): involved in, ISM
- SPOM_SPCC1450.15 (pig-F/3-ketosphinganine reductase fusion protein): involved in, IEA; ISS; IBA
- sur2 (sphingosine hydroxylase/sphingolipid delta-4 desaturase Sur2): involved in, IGI with SGD:S000002705 PMID:22542487; IMP PMID:22542487; IEA
- tsc3 (serine palmitoyl transferase A subunit): involved in, ISS

Genes annotated directly: involved in, IBA (5):
- aur1 (inositol phosphorylceramide synthase Aur1)
- elo1 (fatty acid elongase Elo1)
- elo2 (fatty acid elongase Elo2)
- kei1 (inositol phoshorylceramide synthase regulatory subunit Kei1)
- phs1 (phosphoprotein phosphatase Phs1)

Genes annotated directly: involved in, ISO (5):
ifa38 sgp1 svf1 svf2 tsc13

Further genes annotated to more specific terms (13):
- lac1 (sphingosine N-acyltransferase Lac1)
- pvg2 (Golgi 4,6-pyruvylated galactose (PvGal) residue biosynthesis protein Pvg2)
- lag1 (sphingosine N-acyltransferase Lag1)
- imt2 (mannosyltransferase Imt2)
- lcb4 (sphinganine kinase)
- lcb1 (serine palmitoyl transferase A subunit)
- imt3 (mannosyltransferase Imt3)
- imt1 (inositol phosphorylceramide mannosyltransferase activity Imt1)
- css1 (inositol phosphosphingolipid phospholipase C Css1)
- scs7 (sphingolipid alpha-hydroxylase)
- sac12 (inositol polyphosphate phosphatase)
- lcb2 (serine palmitoyltransferase Lcb2)
- sac11 (inositol polyphosphate phosphatase)
